# KS1 CENTRAL NERVOUS SYSTEM

Organism: Homo sapiens
Source: Enrichr library Cancer Cell Line Encyclopedia
Set type: genes highly expressed in a cancer cell line relative to other lines
Resource: https://portals.broadinstitute.org/ccle/home

Genes (104):
ACTG2, AQP1, ARMC9, B3GALT2, BACH1, BGN, C1orf94, C1QTNF3, CADM4, CCDC81, CCNB3, CD160, CDH19, CHSY3, COL11A1, COL14A1, COL8A2, CRHBP, CSPG4, DEFB124, EPHA5, ERCC6, F2RL2, FAM107A, FAM20A,
FBLN7, FGF1, FGF5, FLRT1, FOXC2, GDF5, GOPC, GPR17, GRIA1, HAPLN1, HERC4, HS6ST3, IL11, IL17B, ITIH3, KCND1, KCNH1, KCNK12, KIAA0825, KIAA1755, KLF12, KRTAP1-1, KRTAP1-5, KRTAP4-11, KRTAP4-8,
KRTAP4-9, L1CAM, LINC00310, LOC100192378, LOC100505545, LOC100506059, LOC100507330, LOXL4, LRFN5, LRRC15, MAP3K7CL, MEOX1, MIR99AHG, MOG, MPP4, MSTN, MYPN, MYRIP, NEGR1, NEXN-AS1, NHERF2, NIPAL4, NXF3, OR51B4, PCDH10,
PDE1C, PDGFRB, PEX5L, PGBD3, PLAC1, POLR2L, PRDM16, PRDM16-DT, PTCHD4, RFTN2, RNF175, RPL27A, S100B, SALL3, SLC14A1, SLC35F1, SNED1, SPATA18, SPATA19, ST8SIA5, TBX1, TH, TLL1, TMEM119, TNFRSF10C,
WNT11, WWP2, ZC3HAV1L, ZNF503-AS1
